Organism: Dictyostelium discoideum
Source: Gene Ontology annotations
Aspect: molecular function
Evidence codes: IBA biological aspect of ancestor; IEA electronic annotation; ISS sequence or structural similarity

Genes annotated directly (2):
- mpgA: enables, IEA; ISS; IBA
- mpgB: enables, ISS

GO term: mannose-1-phosphate guanylyltransferase (GTP) activity
Catalysis of the reaction: alpha-D-mannose 1-phosphate + GTP = diphosphate + GDP-alpha-D-mannose.
Identifier: GO:0004475
Synonyms: GTP:mannose-1-phosphate guanylyltransferase activity
Parent terms: is a guanylyltransferase activity
